Compound: PD001907
Species: Homo sapiens
Database: Probes & Drugs

Targets (25):
- CALM1 (calmodulin 1): biochemical pActivity 5.29
- DPP3 (dipeptidyl peptidase 3): biochemical pActivity 4.09
- FABZ: biochemical pActivity 4.52
- FTO (FTO alpha-ketoglutarate dependent dioxygenase): biochemical pActivity 4.75
- GABRA1 (gamma-aminobutyric acid type A receptor subunit alpha1): biochemical pActivity 6.4
- GABRA2 (gamma-aminobutyric acid type A receptor subunit alpha2): biochemical pActivity 6.4
- GABRA3 (gamma-aminobutyric acid type A receptor subunit alpha3): biochemical pActivity 6.4
- GABRA4 (gamma-aminobutyric acid type A receptor subunit alpha4): biochemical pActivity 6.4
- GABRA5 (gamma-aminobutyric acid type A receptor subunit alpha5): biochemical pActivity 6.4
- GABRA6 (gamma-aminobutyric acid type A receptor subunit alpha6): biochemical pActivity 6.4
- GABRB1 (gamma-aminobutyric acid type A receptor subunit beta1): biochemical pActivity 6.4
- GABRB2 (gamma-aminobutyric acid type A receptor subunit beta2): biochemical pActivity 6.4
- GABRB3 (gamma-aminobutyric acid type A receptor subunit beta3): biochemical pActivity 6.4
- GABRD (gamma-aminobutyric acid type A receptor subunit delta): biochemical pActivity 6.4
- GABRE (gamma-aminobutyric acid type A receptor subunit epsilon): biochemical pActivity 6.4
- GABRG1 (gamma-aminobutyric acid type A receptor subunit gamma1): biochemical pActivity 6.4
- GABRG2 (gamma-aminobutyric acid type A receptor subunit gamma2): biochemical pActivity 6.4
- GABRG3 (gamma-aminobutyric acid type A receptor subunit gamma3): biochemical pActivity 6.4
- GABRP (gamma-aminobutyric acid type A receptor subunit pi): biochemical pActivity 6.4
- GABRQ (gamma-aminobutyric acid type A receptor subunit theta): biochemical pActivity 6.4
- HSD17B3 (hydroxysteroid 17-beta dehydrogenase 3): biochemical pActivity 4.79
- MAPT (microtubule associated protein tau): biochemical pActivity 4.9
- NPC1 (NPC intracellular cholesterol transporter 1): biochemical pActivity 5.55
- PKM (pyruvate kinase M1/2): biochemical pActivity 5.68
- RAB9A (RAB9A, member RAS oncogene family): biochemical pActivity 5.4
